LIX1 (Homo sapiens): relations recorded in curated interaction databases

LIX1 interacts with APPL2 (IntAct/BioGRID) [PMID 25814554]; DOK4 (IntAct/BioGRID) [PMID 25814554]; EMSY (IntAct/BioGRID) [PMID 32296183]; FAM110A (IntAct/BioGRID) [PMID 32296183]; JPH3 (IntAct) [PMID 32814053]; TSACC (IntAct/BioGRID) [PMID 32296183].